Organism: Mus musculus
Source: Alliance of Genome Resources disease annotations
Evidence codes: IEA electronic annotation

Associated genes (1):
- Cnpy3 (canopy FGF signaling regulator 3): implicated via orthology, IEA based on CNPY3 (Hsa)

Disease: developmental and epileptic encephalopathy 60
A developmental and epileptic encephalopathy characterized by onset of infantile spasms, seizures, or myoclonus in the first months of life, hypsarrhythmia on EEG, and severe global developmental delay that has material basis in homozygous or compound heterozygous mutation in the CNPY3 gene on chromosome 6p.
Identifier: DOID:0080432
Synonyms: DEE60; early infantile epileptic encephalopathy 60; EIEE60
Parent terms: is a early infantile epileptic encephalopathy; is a autosomal recessive disease; is a developmental and epileptic encephalopathy
